Organism: Mus musculus
Source: TFLink, small-scale evidence

Targets (1):
- Fos (Fos proto-oncogene, AP-1 transcription factor subunit): inferred by curator [TRRUST]; PMID 29087512, 9053849

Transcription factor: Rala (Ras like proto-oncogene A)
